Relations of Homo sapiens ABHD13 in curated interaction databases, through Pathway Commons

ABHD13 interacts with RNF139 (BioGRID) [PMID 32614325]; RNFT1 (BioGRID) [PMID 32614325].